# ZBTB26 human tf ARCHS4 coexpression

Organism: Homo sapiens
Source: Enrichr library ARCHS4 TFs Coexp
Set type: genes whose expression correlates most with the named gene across public RNA-seq samples
Resource: http://amp.pharm.mssm.edu/archs4

Genes (299):
SMC3 CLK1 MAPK6 TFG RHOT1P3 CTD-2060C23.1 FCRL5 BORA UBE2Q2P2 AC124312.1 DTD2 NUAK2 HNRNPA1 NPFF NHLRC2 FBXW11 ZNF254 ZFP1 CMTR2 PAFAH2 ZNF624 RNF139 RMDN1 RP11-392A14.9 SP9
PCDHB17P SMAD9 FZD3 RP11-111F5.2 RP11-19G24.2 C9orf72 DORIP1 RBM12B ZDHHC21 ZNF680 PFN2 OLFML3 KLHL11 PRH1-PRR4 PEX1 APC CTC-432M15.3 UBA3 ZNF355P DCAF4L1 SLC25A36 ZDHHC13 PPP1R15A FCF1P5 EPN3
DLL1 TAF2 BCHE RBM12 RP11-95J11.1 TEX46 ACTR3B PPIP5K2 TMSB15A PAQR3 ZNF146 CEP170 ZNF124 DEFB122 HTR1F CELF2 RP11-456J20.1 FBXO5 PTBP2 AC005154.8 HLTF TRIQK CROCCP4 PSMD14 ANKEF1
DHX29 PPIAP7 PTGES3 RLF RPS6KC1 PTPRR HNRNPR MTND1P32 ESCO1 AC012513.4 FASTKD1 DSEL MACROH2A2 CBX3P3 ZNF77 PDK3 KIF15 RABL3 BRWD1 LYSMD1 C5orf24 MRPS10P1 XPO1 PXYLP1 CCNJ
MEX3C PGAP1 ADAM20 CEP57 NDST4 USP29 RP11-889L3.4 STMN1 LHX8 ZNF833P CTD-3138B18.4 NR2C1 ZNF548 OR8B5P NLK RP3-472M2.2 AL138479.3 RIMOC1 USP25 XXBAC-BPG111L9.8 HNRNPK GPR156 FNBP1L TMTC4 RP11-62J1.3
FAM110A SNRPCP9 GSTA4 PHKB KPNA1 AGTPBP1 HSPA13 PLEKHF2 CTC-493P15.2 NUP54 MTRNR2L12 PDSS1 AGO4 OR11H7 ARMH2 RCN2 SECISBP2 RBM18 ASAH2B SLC35B4 PFN1P3 FKBP7 VTA1 ZNF404 RP4-740C4.5
ANKRD20A11P RP11-17M15.2 DNTTIP2 ANKRD20A9P PDIK1L CHD7 GOLGA2P8 RBM44 EXOC5 METTL22 CTB-20D2.1 FSD1L ZNF354A CTD-2266L18.1 UBE2G1 TRIR MPHOSPH9 ZNF214 NUDT21 GXYLT1 GNAI3 TUBGCP5 PNPLA5 RP11-2J18.1 ZNF91
CCDC150 ODR4 MSH6 RP11-5A11.2 RNF138 RNF2P1 RP11-359H18.2 MED23 HDAC2 ZNF529 BTF3L4 ZNF277 PSMD12 VAMP4 ZFAND6 CDH2 UBXN7 PPP1R12BP1 MTATP6P27 HNRNPDL BNIP3P17 SESTD1 VPS26A LA16C-17H1.3 DENND6A
PLPPR5 OR4A14P HNRNPA1P67 RP11-258C19.4 RCHY1 TRBV10-1 TMEM131 ZNF962P VHL NFYB CDK1 PCDHGB9P FANCI ST13P10 TCF12 ZNF572 AC009133.23 PPIAP20 MACIR UBQLN1 NHLRC3 PPP1R8P1 TCEA2 CA15P1 DHX15
LRRC58 TOP2B PRDX3P1 IFT81 GPR75-ASB3 RP11-460N11.2 GARS1 NTAN1P2 ZNF35 IVNS1ABP DNM1L UBE2V1P1 ATF7IP TMPO MTCO1P17 RNMT GNPDA2 RP11-187C18.3 ARFIP1 SLC19A4P CYSRT1 DISP3 IREB2 UBE2Q2P1 RFX4
POLI CBX5 RSPRY1 DYNC1I1 EIF3EP1 RBBP4 CALB2 VEZT CUL2 NONO UBE2V2 ZFP64 COPS8 TSG101 YY2 ARRDC4 RRM1 ST8SIA4 CALM2 CYP4F29P COX7B2 CRKL RPL21P54 PLPP6 HACE1
ZNF207 RP3-415N12.1 CCDC87 CCNG1 RP11-296O14.2 ZNF221 RP11-409K15.1 OXA1L RP11-22B10.3 PMS1 HMGN1 STAU2 ZBTB44 KIF11 ZNF28 CCDC169 MLLT11 ZNF714 MLH1 CAND1 ARMCX3 OR2T32P POLH NREP
